Relations of Homo sapiens SPDYC in curated interaction databases, through Pathway Commons

SPDYC interacts with ARPP19 (IntAct/BioGRID) [PMID 32296183]; CDK1 (BioGRID) [PMID 15574121, 33961781]; CDK2 (BioGRID) [PMID 15574121, 33961781]; CDKN1B (BioGRID) [PMID 15574121]; CKS1B (BioGRID) [PMID 33961781]; CKS2 (BioGRID) [PMID 33961781]; DPP9 (BioGRID) [PMID 33961781]; FCF1 (IntAct/BioGRID) [PMID 32296183]; HERC1 (BioGRID) [PMID 33961781]; LZTS1 (IntAct/BioGRID) [PMID 32296183]; PAX6 (IntAct/BioGRID) [PMID 32296183]; RBFOX3 (BioGRID) [PMID 33961781].